Organism: Homo sapiens
Source: miEAA, MNDR precursor

microRNAs (19):
hsa-mir-10b, hsa-mir-141, hsa-mir-146a, hsa-mir-15a, hsa-mir-16-1, hsa-mir-184, hsa-mir-200a, hsa-mir-200b, hsa-mir-204, hsa-mir-205, hsa-mir-21, hsa-mir-214, hsa-mir-29a, hsa-mir-378a, hsa-mir-451a, hsa-mir-483, hsa-mir-608, hsa-mir-9-1, hsa-mir-93

microRNA set: Carcinoma nasopharyngeal
